Organism: Saccharomyces cerevisiae S288C
Source: Saccharomyces Genome Database phenotype annotations

Genes whose perturbation gives this phenotype (1):
- QDR2 (cation transporter): overexpression, classical genetics PMID:23106982

Phenotype: resistance to chemicals: increased (caesium(1+) | caesium chloride)
Parent terms: is a resistance to chemicals: increased
